neurodevelopmental disorder with midbrain and hindbrain malformations
Xenopus laevis, Alliance of Genome Resources disease annotations

A syndromic intellectual disability characterized by mild microcephaly, midbrain-hindbrain malformations, decreased reflexes, impaired fine motor movements, and variable dysmorphic features that has material basis in homozygous mutation in the ARHGEF2 gene on chromosome 1q22.

Identifier: DOID:0080312
Synonyms: ARHGEF2-RELATED CONDITION; NEDMHM
Parent terms: is a autosomal recessive disease; is a syndromic intellectual disability; is a Nervous System Malformations
Evidence codes: IEA electronic annotation

Associated genes (2):
- arhgef2.L (Rho/Rac guanine nucleotide exchange factor 2 L homeolog): implicated via orthology, IEA based on ARHGEF2 (Hsa)
- arhgef2.S (Rho/Rac guanine nucleotide exchange factor 2 S homeolog): implicated via orthology, IEA based on ARHGEF2 (Hsa)
